ZNF496 (zinc finger protein 496)
Homo sapiens, ChEA3 tissue library, cervix

Content: genes co-expressed with the factor in samples of this tissue

Co-expressed genes (300):
PPP2R3B, KCNC4, ANKMY1, NFATC2IP, PPRC1, NUP85, CHDH, MYO19, PRDM15, GOLGA8B, TICRR, SLC22A5, ENOSF1, FADS3, ACAD9, CAD, EP400, LAMC3, CCNL2, TUBGCP4, CCDC57, ASXL1, GTPBP2, TRIM66, TBC1D8,
SGSM2, FANCA, CAMKK1, ZXDC, GARRE1, CES3, DDX39B, GOLGA8A, WASH2P, TMEM44, NPLOC4, POLE, ILF3, FBXO17, NISCH, KMT2D, TYRO3P, NUP210, ABI2, SMG9, LRRC41, KSR1, SLFNL1, TOP3A, MLLT6,
HECTD4, AARS2, ZFYVE27, CDRT4, SLC25A29, RTL10, MTARC2, DDX12P, MAU2, RDH16, ESPL1, NOS1AP, POLR3E, FANCD2, GOLGA2P5, MAN2C1, CRTC3, SPRN, AGO2, COQ4, OGT, OBSCN, ZNF507, MTCL1, ZNF619,
ACBD4, RREB1, WASH5P, MZF1, TTF2, FAM156A, POLG, MPST, ATG16L2, NR2C2, CLK3, HUWE1, NPHP4, POLL, DDX11, IFT140, FBF1, SZT2, MRTFB, ARHGEF4, MTHFD1L, RP5-979D14.1, YY2, PDK1, WDR27,
TMEM63A, KAT2A, NFX1, QTRT1, IGF1R, PPP1R9A, ARSG, RP11-497H16.5, WASH6P, NEK9, MAPKAPK5, FBXO46, DRG2, XPO5, MICAL3, TANC1, MAN2A2, NADSYN1, PARP6, DPH7, SLC12A4, UBR4, ZNF592, RGL4, ACADVL,
TPCN1, ZZEF1, GCN1, ANGPTL7, VPS4A, GSE1, FOXL2NB, PRRC2B, RCC2P4, SMPD3, ATAD3B, MAST2, HERC2P2, SLC38A2, RNF213, SLC7A6, AKR7A2P1, PCSK6, TRRAP, SGSH, SFSWAP, LAMA5, STARD9, RP11-592P9.3, COG1,
RECQL5, LRRC37A2, CEP164, ZNF621, SPIN2A, LMBR1L, CH17-431G21.1, CUL7, ZACN, AACS, SCART1, ZNF696, RP11-17E4.1, CSGALNACT1, HERC2, MAP3K12, CPLANE1, ADAMTS13, NPEPL1, AC138969.4, RP11-192H23.4, MSH5, CYB5R5, ZNF445, ACSF3,
CHD7, CEP72, TUBG1P, TTC28, GPT2, SLC29A2, RP11-22B23.1, RP11-11M20.2, MTG1, MOV10, TRIM27, RP11-315D16.2, MAPK8IP3, CARS1, KCTD15, ITPR3, TMPRSS9, CHKA, STAT5B, PHF12, TRAPPC12, SPPL2B, ARHGEF17, SPG11, TBCD,
PDE10A, PHKA2, RP11-562A8.1, PUS1, SFMBT2, HERC2P3, RP11-205A8.3, P4HTM, PI4KA, TYSND1, MRPS25, PDE8A, BRD9, AARS1, ASIP, SETD1B, UBE2G2, TRIML2, CSNK1D, ATXN2, MDM4, POU6F2, RP11-483M24.2, ACCS, HIF1AN,
PITPNM2, FNBP4, CDAN1, C15orf62, MARCKSL1P1, EGLN3P1, AL589743.1, ARPIN, PSMG4, MYBBP1A, PPP1R1AP1, NOD1, KRT8P39, DELE1, PCSK7, ZNF623, ABCD4, COG8, TRAPPC9, CEP152, SLC16A5, KNOP1P2, MADD, NHS, PCK2,
PILRB, PDCD11, DNAH1, HLCS, SNRNP200, RP11-956A19.1, TPST2P1, SH3GLB2, MACROH2A1, KANSL1, RP11-958N24.1, PRMT1P1, IDUA, MCM3, SRD5A1, AC007394.3, TMED4, RP11-1H8.4, KIFC3, FANCI, RP13-638C3.6, VSX1, RNF207, PLEC, INTS3,
NLE1, VEGFA, MUM1, MDN1, TFAP4, AC018463.4, MPP3, HERC2P9, SVEP1, RBM39, CUL9, GSTM3P2, WRAP73, SALL4, CPNE7, ACVR2B, MRI1, ZNF446, SLC27A1, AP000769.1, TRMU, MARS1, TAMM41, VPS13D, RP11-115A14.1
